Organism: Mus musculus
Source: miEAA, miRWalk GO mature

microRNAs (15):
mmu-let-7b-5p, mmu-miR-24-3p, mmu-miR-541-5p, mmu-miR-181a-5p, mmu-miR-136-5p, mmu-miR-340-5p, mmu-miR-425-5p, mmu-miR-324-3p, mmu-miR-30e-5p, mmu-miR-26a-5p, mmu-miR-149-5p, mmu-miR-758-3p, mmu-miR-9-5p, mmu-miR-7b-5p, mmu-miR-223-3p

microRNA set: GO0001919 regulation of receptor recycling
